# L-arabinose metabolic process

Organism: Sus scrofa
Source: Gene Ontology annotations
Aspect: biological process
Evidence codes: IEA electronic annotation

The chemical reactions and pathways involving L-arabinose, the D-enantiomer of arabino-pentose. L-arabinose occurs free, e.g. in the heartwood of many conifers, and in the combined state, in both furanose and pyranose forms, as a constituent of various plant hemicelluloses, bacterial polysaccharides etc.

Genes annotated directly (2):
- OTOG (otogelin): involved in, IEA
- OTOGL (otogelin like): involved in, IEA

Identifier: GO:0046373
Synonyms: L-arabinose metabolism
Parent terms: is a arabinose metabolic process
